ZNF273 (zinc finger protein 273)
Homo sapiens, ChEA3, Enrichr query co-occurrence library

Content: the 300 genes that most often appear with the factor in gene lists submitted for enrichment analysis

Co-occurring genes (299):
ZNF107 AURKB NCOA3 ZNF92 ZNF138 LRIG1 ZNF680 EGR1 POLR1B CENPF ZNF254 ZNF708 ZNF253 ZNF43 DLGAP5 ZNF493 ASPM ZNF85 CENPU MKI67 HOOK1 TOP2A CHEK2 GINS1 BIRC5
KIF11 ZNF91 CDC25A ZNF675 SERPINB8 CENPE ZNF100 KIF20B CDC7 WDHD1 POLR1G RRM2 ZNF714 MCM10 PLK4 CDC6 RAD51AP1 HOOK2 FZD9 MIS18BP1 SGO2 ARHGAP11A ZNF117 DEPDC1 MAD2L1
MRPL36 CADPS2 DNA2 ATAD2 FANCA EXO1 SACK1D LMNB1 HMGB2 ZNF431 FBXO5 MYBL2 E2F8 CKS2 NUSAP1 BHLHE40 FAM111B ANLN MCM6 FGFR1 TTK BLM KIF14 CDK1 MELK
NASP VRK1 HELLS CXCL10 MCM4 DTL CCNA2 FOS ZNF93 SLC25A15 KNL1 BRCA2 WEE1 ZNF430 ZNF519 MCM3 SMC4 NCAPG KIF15 CENPQ CCNE2 INSIG1 NUF2 BUB1 BARD1
PHGDH CKAP2 SMIM29 UBE2C PDE4DIP TMPO ZNF682 HJURP CDCA2 ZNF681 SMC2 KIF2C XRCC2 FADS1 HMMR GNPDA1 ABCB1 HHAT MYB CEP55 SGK3 ECT2 CDCA5 ZNF267 OIP5
PXDN PKN1 PCDHB16 TRIP13 ESPL1 NEK2 TPX2 CDCA7 RFC3 PCLAF MIS18A BUB1B DEPDC1B ARHGAP42 HNRNPU FNBP1L RACGAP1 AURKA DBF4 ID4 ZNF678 STIL CLSPN ZWINT B3GNT2
NDC80 BRCA1 PBK MSH2 E2F2 EPRS1 SLC7A11 EZH2 DEK POLK NFIA FANCI LCOR ZNF486 CCNB2 TMEM97 DDIAS ZNF626 CHEK1 ARID5B G2E3 RFC4 PRIM2 CPA4 ATAD5
CENPK SKA1 DHFR CDT1 TXNIP TGFBR3 MLF2 CCDC138 PSAT1 POLR2D PIGU MCM5 XK PRIM1 CHAF1A CTDSP2 ADM PRR11 CENPH SKA3 ZNF738 SLC39A10 NCAPH STMN1 KIF23
CPAP DUSP12 CDCA8 PODXL CELSR1 LONP1 ZNF10 TMT1A PTBP2 CDKN3 ORC6 KPNA2 FEM1C KIF20A ATF3 ERCC6L BCL11A CDCA4 KIF21A UBE2T SUV39H2 DCLK1 ZNF429 TET1 DSCC1
RAD54L CDCA3 RFWD3 TIMELESS SRSF3 DIAPH3 NBEA FOXM1 RORA KIF4A CCNB1 FKBP5 HMGCS1 CTSV PDPK1 CKAP2L RAD54B SHCBP1 NEIL3 SGK1 CLDN1 ABLIM1 ENAH CDC20 SNX10
FANCD2 POLE2 LOXL2 HMGB1 SCML2 PRKAR2B GTSE1 SMC3 ZNF83 SPC25 RAD51 MCM7 CYBRD1 KNTC1 CENPA PRC1 EMB LGALSL TICRR NFIB CCDC18 HERC5 NFE2L3 ESCO2 SKP2
TCF7L2 THBS1 PLK1 GEN1 RMI1 KIFC1 ZNF367 ZNF695 ZNF195 NUP35 ANP32E CHD7 UBE2S MNS1 EPCAM RNF138 CHD6 HMGB3 PMAIP1 PARPBP VSIG2 SYTL2 SPDL1 GMNN
